GO term: sulfuric ester hydrolase activity
Species: Homo sapiens
Database: Gene Ontology annotations
Description: Catalysis of the reaction: RSO-R' + H2O = RSOOH + R'H. This reaction is the hydrolysis of a sulfuric ester bond, an ester formed from sulfuric acid, O=SO(OH)2.
Identifier: GO:0008484
Synonyms: sulfatase activity; sulphuric ester hydrolase activity
Parent terms: is a hydrolase activity, acting on ester bonds
Child terms with annotated genes: N-acetylgalactosamine-4-sulfatase activity (2); arylsulfatase activity (14); cerebroside-sulfatase activity (1); iduronate-2-sulfatase activity (1); steryl-sulfatase activity (1); N-acetylglucosamine-6-sulfatase activity (3); glucuronate-2-sulfatase activity (1); N-sulfoglucosamine-3-sulfatase activity (1); N-acetylgalactosamine-6-sulfatase activity (1)
Aspect: molecular function
Evidence codes: IBA biological aspect of ancestor; IDA direct assay; IEA electronic annotation

Genes annotated directly (7):
- ARSA (arylsulfatase A): enables, IDA PMID:15962010
- ARSB (arylsulfatase B): enables, IEA; IBA
- ARSI (arylsulfatase family member I): enables, IEA; IBA
- ARSJ (arylsulfatase family member J): enables, IEA; IBA
- GALNS (galactosamine (N-acetyl)-6-sulfatase): enables, IDA PMID:15962010
- GNS (glucosamine (N-acetyl)-6-sulfatase): enables, IDA PMID:15962010
- STS (steroid sulfatase): enables, IDA PMID:15962010

Genes annotated directly: enables, IEA (4):
- IDS (iduronate 2-sulfatase)
- SGSH (N-sulfoglucosamine sulfohydrolase)
- SULF1 (sulfatase 1)
- SULF2 (sulfatase 2)

Further genes annotated to more specific terms (6):
- ARSD (arylsulfatase D)
- ARSH (arylsulfatase family member H)
- ARSL (arylsulfatase L)
- ARSK (arylsulfatase family member K)
- ARSF (arylsulfatase F)
- ARSG (arylsulfatase G)
